Highly expressed in Centrocyte
Mus musculus, miEAA, Cellular miRNAome Highly expressed mature

microRNAs (7):
- mmu-miR-140-3p
- mmu-let-7f-5p
- mmu-miR-103-3p
- mmu-let-7g-5p
- mmu-let-7c-5p
- mmu-miR-25-3p
- mmu-miR-423-5p
